Organism: Caenorhabditis elegans
Source: Alliance of Genome Resources disease annotations
Evidence codes: IEA electronic annotation

Associated genes (1):
- tdp-1 (Tar DNA-binding protein homolog 1): implicated via orthology, IEA based on TARDBP (Hsa)

Disease: amyotrophic lateral sclerosis type 9
An amyotrophic lateral sclerosis that has material basis in mutation in the ANG gene on chromosome 14.
Identifier: DOID:0060200
Synonyms: ALS9; amyotrophic lateral sclerosis 9
Parent terms: is a amyotrophic lateral sclerosis
